Organism: Sus scrofa
Source: Gene Ontology annotations
Aspect: biological process
Evidence codes: IEA electronic annotation

Genes annotated directly (1):
- ACOT11 (acyl-CoA thioesterase 11): involved in, IEA

Further genes annotated to more specific terms (61):
- HSPB6 (heat shock protein family B (small) member 6)
- TRPA1 (transient receptor potential cation channel subfamily A member 1)
- CRYAA (crystallin alpha A)
- CKM (creatine kinase, M-type)
- CRNN (cornulin)
- BAG3 (BAG cochaperone 3)
- SCN10A (sodium voltage-gated channel alpha subunit 10)
- DNAJA4 (DnaJ heat shock protein family (Hsp40) member A4)
- MAP2K7 (mitogen-activated protein kinase kinase 7)
- EPHB1 (EPH receptor B1)
- LRP11 (LDL receptor related protein 11)
- ZNF516 (zinc finger protein 516)
- VCP (valosin containing protein)
- FGF1 (fibroblast growth factor 1)
- UCP3 (uncoupling protein 3)
- NUP160 (nucleoporin 160)
- SAXO1 (stabilizer of axonemal microtubules 1)
- HSP90AA1 (heat shock protein 90 alpha family class A member 1)
- TRPM2 (transient receptor potential cation channel subfamily M member 2)
- PRKACA (protein kinase cAMP-activated catalytic subunit alpha)
- RBBP7 (RB binding protein 7, chromatin remodeling factor)
- DNAJA2 (DnaJ heat shock protein family (Hsp40) member A2)
- PSIP1 (PC4 and SFRS1 interacting protein 1)
- EIF2AK4 (eukaryotic translation initiation factor 2 alpha kinase 4)
- IER5 (immediate early response 5)
- DNAJB1 (DnaJ heat shock protein family (Hsp40) member B1)
- HTRA2 (HtrA serine peptidase 2)
- GRIK2 (glutamate ionotropic receptor kainate type subunit 2)
- MTOR (mechanistic target of rapamycin kinase)
- SCN11A (sodium voltage-gated channel alpha subunit 11)
- UCP2 (uncoupling protein 2)
- RNF34 (ring finger protein 34)
- EIF2B5 (eukaryotic translation initiation factor 2B subunit epsilon)
- MMP24 (matrix metallopeptidase 24)
- DNAJC3 (DnaJ heat shock protein family (Hsp40) member C3)
- HMOX1 (heme oxygenase 1)
- DNAJA3 (DnaJ heat shock protein family (Hsp40) member A3)
- HSPA6 (heat shock protein family A (Hsp70) member 6)
- HIKESHI (heat shock protein nuclear import factor hikeshi)
- DNAJA1 (DnaJ heat shock protein family (Hsp40) member A1)
- SUMO1 (small ubiquitin like modifier 1)
- SOD1 (superoxide dismutase 1)
- CIDEA (cell death inducing DFFA like effector a)
- CLPB (ClpB family mitochondrial disaggregase)
- HSPB1 (heat shock protein family B (small) member 1)
- TRPV1 (transient receptor potential cation channel subfamily V member 1)
- TCIM (transcriptional and immune response regulator)
- HSP90AB1 (heat shock protein 90 alpha family class B member 1)
- CRYAB (crystallin alpha B)
- CHRNA7 (cholinergic receptor nicotinic alpha 7 subunit)
- HSBP1L1 (heat shock factor binding protein 1 like 1)
- NMI (N-myc and STAT interactor)
- SLC25A27 (solute carrier family 25 member 27)
- GCLC (glutamate-cysteine ligase catalytic subunit)
- CIRBP (cold inducible RNA binding protein)
- DAXX (death domain associated protein)
- HSBP1 (heat shock factor binding protein 1)
- HSF1 (heat shock transcription factor 1)
- IL1A (interleukin 1 alpha)
- EIF2AK3 (eukaryotic translation initiation factor 2 alpha kinase 3)
- SLU7 (SLU7 homolog, splicing factor)

GO term: response to temperature stimulus
Any process that results in a change in state or activity of a cell or an organism (in terms of movement, secretion, enzyme production, gene expression, etc.) as a result of a temperature stimulus.
Identifier: GO:0009266
Synonyms: response to thermal stimulus
Parent terms: is a response to abiotic stimulus
Child terms with annotated genes: response to heat (44); response to cold (17); detection of temperature stimulus (6); thermosensory behavior (1); cellular response to temperature stimulus (1)
